Gene list: SNU1040 LARGE INTESTINE
Species: Homo sapiens
Database: Enrichr library Cancer Cell Line Encyclopedia
Set type: genes highly expressed in a cancer cell line relative to other lines
Resource: https://portals.broadinstitute.org/ccle/home

Genes (139):
- ALDOB (aldolase, fructose-bisphosphate B)
- SEMG2 (semenogelin 2)
- CDX2 (caudal type homeobox 2)
- ODAM (odontogenic, ameloblast associated)
- SMOC2 (SPARC related modular calcium binding 2)
- REG4 (regenerating family member 4)
- KCNA10 (potassium voltage-gated channel subfamily A member 10)
- DDIT4L (DNA damage inducible transcript 4 like)
- TBC1D12 (TBC1 domain family member 12)
- CFAP157 (cilia and flagella associated protein 157)
- GLYCTK (glycerate kinase)
- PDK4 (pyruvate dehydrogenase kinase 4)
- LOC100128496
- SERPINA2 (serpin family A member 2 (gene/pseudogene))
- SELENBP1 (selenium binding protein 1)
- PRAC1 (PRAC1 small nuclear protein)
- MUC2 (mucin 2, oligomeric mucus/gel-forming)
- HES5 (hes family bHLH transcription factor 5)
- CSTL1 (cystatin like 1)
- HSD17B2 (hydroxysteroid 17-beta dehydrogenase 2)
- LOC100505875
- MUC6 (mucin 6, oligomeric mucus/gel-forming (gene/pseudogene))
- GLYAT (glycine-N-acyltransferase)
- PCAT19 (prostate cancer associated transcript 19)
- AVPR1B (arginine vasopressin receptor 1B)
- NKX2-3 (NK2 homeobox 3)
- FABP1 (fatty acid binding protein 1)
- LMTK1 (lemur tail kinase 1)
- AHCYL2 (adenosylhomocysteinase like 2)
- ATP10B (ATPase phospholipid transporting 10B (putative))
- IGLV3-25 (immunoglobulin lambda variable 3-25)
- ALPK3 (alpha kinase 3)
- DKFZP434A062 (uncharacterized LOC26102)
- CRYBA4 (crystallin beta A4)
- CRYBB1 (crystallin beta B1)
- SLC26A3 (solute carrier family 26 member 3)
- APCDD1 (APC down-regulated 1)
- B4GALNT2 (beta-1,4-N-acetyl-galactosaminyltransferase 2 (SID blood group))
- RASL11A (RAS like family 11 member A)
- FXYD4 (FXYD domain containing ion transport regulator 4)
- MST1 (macrophage stimulating 1)
- PLA2G2A (phospholipase A2 group IIA)
- ARHGDIG (Rho GDP dissociation inhibitor gamma)
- TSBP1 (testis expressed basic protein 1)
- KISS1R (KISS1 receptor)
- SIX3 (SIX homeobox 3)
- LOC100507511
- PRAC2 (PRAC2 small nuclear protein)
- PCK1 (phosphoenolpyruvate carboxykinase 1)
- SHROOM1 (shroom family member 1)
- ALDH1L1 (aldehyde dehydrogenase 1 family member L1)
- IL33 (interleukin 33)
- LOC100131354
- S100G (S100 calcium binding protein G)
- IL20RA (interleukin 20 receptor subunit alpha)
- SPMIP5 (sperm microtubule inner protein 5)
- MT3 (metallothionein 3)
- SPMAP1 (sperm microtubule associated protein 1)
- SEMG1 (semenogelin 1)
- PI3 (peptidase inhibitor 3)
- PRR15L (proline rich 15 like)
- DQX1 (DEAQ-box RNA dependent ATPase 1)
- GATA5 (GATA binding protein 5)
- LARGE2 (LARGE xylosyl- and glucuronyltransferase 2)
- SMPX (small muscle protein X-linked)
- LOC339568
- PHGR1 (proline, histidine and glycine rich 1)
- GALR3 (galanin receptor 3)
- CEACAM7 (CEA cell adhesion molecule 7)
- SBSPON (somatomedin B and thrombospondin type 1 domain containing)
- MBD3L1 (methyl-CpG binding domain protein 3 like 1)
- EN1 (engrailed homeobox 1)
- HOXB8 (homeobox B8)
- IQCF2 (IQ motif containing F2)
- ALOX15B (arachidonate 15-lipoxygenase type B)
- NR1I2 (nuclear receptor subfamily 1 group I member 2)
- PTPRO (protein tyrosine phosphatase receptor type O)
- FGF19 (fibroblast growth factor 19)
- MT1G (metallothionein 1G)
- REG1A (regenerating family member 1 alpha)
- REG1B (regenerating family member 1 beta)
- NRARP (NOTCH regulated ankyrin repeat protein)
- MLN (motilin)
- OTUD7A (OTU deubiquitinase 7A)
- CBLL2 (Cbl proto-oncogene like 2)
- HOXB1 (homeobox B1)
- RTL10 (retrotransposon Gag like 10)
- CKMT2 (creatine kinase, mitochondrial 2)
- GPA33 (glycoprotein A33)
- LOC100506373
- CDH17 (cadherin 17)
- PPP3CA-DT (PPP3CA divergent transcript)
- SLC44A4 (solute carrier family 44 member 4)
- NOXO1 (NADPH oxidase organizer 1)
- CLIC5 (CLIC family member 5)
- PDE10A (phosphodiesterase 10A)
- H2AP (H2A.P histone)
- GSK3A (glycogen synthase kinase 3 alpha)
- WNT11 (Wnt family member 11)
- GLOD5 (glyoxalase domain containing 5)
- CLDN2 (claudin 2)
- LY6G6C (lymphocyte antigen 6 family member G6C)
- TFF2 (trefoil factor 2)
- UGT2B4 (UDP glucuronosyltransferase family 2 member B4)
- RNF43 (ring finger protein 43)
- OR1G1 (olfactory receptor family 1 subfamily G member 1)
- MUC12 (mucin 12, cell surface associated)
- GDF9 (growth differentiation factor 9)
- UGT1A8 (UDP glucuronosyltransferase family 1 member A8)
- ADAP2 (ArfGAP with dual PH domains 2)
- LOC100134229
- EPS8L3 (EPS8 signaling adaptor L3)
- AMT (aminomethyltransferase)
- XAGE3 (X antigen family member 3)
- AGR3 (anterior gradient 3, protein disulphide isomerase family member)
- SLC51A (solute carrier family 51 member A)
- ELOVL3 (ELOVL fatty acid elongase 3)
- SPINK4 (serine peptidase inhibitor Kazal type 4)
- PRDM9 (PR/SET domain 9)
- HNF4A (hepatocyte nuclear factor 4 alpha)
- HEPH (hephaestin)
- LOC643072
- GATA2 (GATA binding protein 2)
- REG3A (regenerating family member 3 alpha)
- SMR3B (submaxillary gland androgen regulated protein 3B)
- AMELX (amelogenin X-linked)
- NAT2 (N-acetyltransferase 2)
- LRATD1 (LRAT domain containing 1)
- AIFM3 (AIF family member 3)
- FAM110D (family with sequence similarity 110 member D)
- PPP1R1B (protein phosphatase 1 regulatory inhibitor subunit 1B)
- HSPB3 (heat shock protein family B (small) member 3)
- ASPNAT (aspartate N-acetyltransferase)
- MST1L (macrophage stimulating 1 like (pseudogene))
- PAGE4 (PAGE family member 4)
- CES3 (carboxylesterase 3)
- ISX (intestine specific homeobox)
- SPINK5 (serine peptidase inhibitor Kazal type 5)
- CA1 (carbonic anhydrase 1)
